mmu-miR-7013-3p
Mus musculus, Enrichr library miRTarBase 2017

Set type: experimentally supported targets of a microRNA
Resource: http://mirtarbase.mbc.nctu.edu.tw/

Genes (12):
Pbx1, Lrrc4c, Plet1, Rpf2, Atg10, Myo7a, Or10g3, Brf1, Crem, Cst3, Prpf38b, Rnf130
